Relations of Homo sapiens SEMA4A in curated interaction databases, through Pathway Commons

SEMA4A interacts with CNTNAP1 (BioGRID) [PMID 33961781]; DDX54 (IntAct/BioGRID) [PMID 21988832]; ERLEC1 (BioGRID) [PMID 33961781]; GMCL1 (BioGRID) [PMID 33961781]; HAVCR1 (HPRD) [PMID 12893810]; LEMD3 (BioGRID) [PMID 33961781]; PLXNB1 (IntAct) [PMID 17318185]; PLXNB2 (IntAct) [PMID 17318185]; PLXNB3 (IntAct) [PMID 17318185]; PLXND1 (IntAct/HPRD) [PMID 17318185]; RPS20 (BioGRID) [PMID 34079125]; SEMA4B (BioGRID) [PMID 33961781]; SEMA4C (BioGRID) [PMID 33961781]; SIRT5 (BioGRID) [PMID 33961781]; TMEM192 (BioGRID) [PMID 33961781].
SEMA4A is in a complex with PLXND1 (CORUM) [PMID 17318185].